Organism: Homo sapiens
Source: Probes & Drugs

Targets (12):
- SLC6A3 (solute carrier family 6 member 3): biochemical pActivity 5.07
- PTGS1 (prostaglandin-endoperoxide synthase 1): biochemical pActivity 5.03; cellular pActivity 5.99
- FTL (ferritin light chain): biochemical pActivity 5.0
- LMNA (lamin A/C): biochemical pActivity 5.0
- HDAC6 (histone deacetylase 6): biochemical pActivity 6.0
- SLC6A2 (solute carrier family 6 member 2): biochemical pActivity 5.16; cellular pActivity 5.41
- CYP2C19 (cytochrome P450 family 2 subfamily C member 19): biochemical pActivity 5.2
- TYR (tyrosinase): inhibitor; drug target
- ALOX15 (arachidonate 15-lipoxygenase): biochemical pActivity 5.31
- CYP1A2 (cytochrome P450 family 1 subfamily A member 2): biochemical pActivity 5.8
- PTGS2 (prostaglandin-endoperoxide synthase 2): cellular pActivity 5.43
- HIF1A (hypoxia inducible factor 1 subunit alpha): biochemical pActivity 5.0

Compound: MONOBENZONE
